GTEx eQTL 2025
Organism: Homo sapiens
Source: Harmonizome
Significance values for all gene-SNP pairs testing likelihood that SNP affects gene expression

## chr7_76643566_C_T_b38
SNP on Chromosome 7 (Genotype Tissue Expression, rs62473777)
Genes: POMZP3

## chr4_55637352_C_G_b38
SNP on Chromosome 4 (Genotype Tissue Expression, rs12501006)
Genes: NMU

## chr7_150324261_G_C_b38
SNP on Chromosome 7 (Genotype Tissue Expression, rs1464753)
Genes: LRRC61

## chr19_4337028_T_C_b38
SNP on Chromosome 19 (Genotype Tissue Expression, rs35013670)
Genes: STAP2

## chr4_76898689_T_C_b38
SNP on Chromosome 4 (Genotype Tissue Expression, rs2703126)
Genes: SOWAHB

## chr2_63649738_T_G_b38
SNP on Chromosome 2 (Genotype Tissue Expression, rs112194)
Genes: MDH1

## chr5_76937964_C_T_b38
SNP on Chromosome 5 (Genotype Tissue Expression, rs1715759)
Genes: CRHBP

## chr2_1235042_T_C_b38
SNP on Chromosome 2 (Genotype Tissue Expression, rs28719577)
Genes: SNTG2

## chr2_97599807_T_A_b38
SNP on Chromosome 2 (Genotype Tissue Expression, rs6740188)
Genes: ANKRD36, ANKRD36B

## chr2_69914387_C_T_b38
SNP on Chromosome 2 (Genotype Tissue Expression, rs3755391)
Genes: SNRNP27

## chr4_81256149_C_G_b38
SNP on Chromosome 4 (Genotype Tissue Expression, rs1443542)
Genes: PRKG2

## chr5_6604420_AC_A_b38
SNP on Chromosome 5 (Genotype Tissue Expression)
Genes: NSUN2

## chr2_240084655_G_C_b38
SNP on Chromosome 2 (Genotype Tissue Expression, rs4854037)
Genes: COPS9

## chr2_28751273_G_T_b38
SNP on Chromosome 2 (Genotype Tissue Expression, rs966250)
Genes: TRMT61B

## chr4_47840232_A_G_b38
SNP on Chromosome 4 (Genotype Tissue Expression, rs707723)
Genes: NFXL1

## chr7_76584374_T_C_b38
SNP on Chromosome 7 (Genotype Tissue Expression, rs711308)
Genes: POMZP3

## chr2_24077870_C_G_b38
SNP on Chromosome 2 (Genotype Tissue Expression, rs10194831)
Genes: FAM228B

## chr4_367130_C_T_b38
SNP on Chromosome 4 (Genotype Tissue Expression, rs9999356)
Genes: ZNF141

## chr2_233421170_G_C_b38
SNP on Chromosome 2 (Genotype Tissue Expression, rs2924808)
Genes: USP40

## chr2_233258775_C_T_b38
SNP on Chromosome 2 (Genotype Tissue Expression, rs6431661)
Genes: ATG16L1

## chr8_80104438_C_CAT_b38
SNP on Chromosome 8 (Genotype Tissue Expression, rs10664012)
Genes: TPD52

## chr9_104090837_GAACT_G_b38
SNP on Chromosome 9 (Genotype Tissue Expression, rs149606008)
Genes: RAB33B

## chr9_76700567_G_C_b38
SNP on Chromosome 9 (Genotype Tissue Expression, rs620737)
Genes: PRUNE2

## chr7_2360671_T_C_b38
SNP on Chromosome 7 (Genotype Tissue Expression, rs953770)
Genes: EIF3B

## chr17_2006499_C_T_b38
SNP on Chromosome 17 (Genotype Tissue Expression, rs112176793)
Genes: RTN4RL1

## chr4_158708662_A_C_b38
SNP on Chromosome 4 (Genotype Tissue Expression, rs17843966)
Genes: ETFDH

## chr2_97564593_T_C_b38
SNP on Chromosome 2 (Genotype Tissue Expression, rs6542895)
Genes: ANKRD36B

## chr2_85322745_A_G_b38
SNP on Chromosome 2 (Genotype Tissue Expression, rs4240199)
Genes: TGOLN2

## chr7_12430977_T_C_b38
SNP on Chromosome 7 (Genotype Tissue Expression, rs6971764)
Genes: VWDE

## chr6_32643732_T_C_b38
SNP on Chromosome 6 (Genotype Tissue Expression, rs5002183)
Genes: HLA-DQB2

